Organism: Homo sapiens
Source: Harmonizome dataset HMDB Metabolites of Enzymes
Set type: metabolite
Association: protein-metabolite associations by manual literature curation
Measurement: association by literature curation

Genes (141):
- PNPT1 (polyribonucleotide nucleotidyltransferase 1)
- EXTL1 (exostosin like glycosyltransferase 1)
- B4GALT1 (beta-1,4-galactosyltransferase 1)
- GALNTL5 (polypeptide N-acetylgalactosaminyltransferase like 5)
- B3GAT2 (beta-1,3-glucuronyltransferase 2)
- GALNT15 (polypeptide N-acetylgalactosaminyltransferase 15)
- PKLR (pyruvate kinase L/R)
- B4GALT4 (beta-1,4-galactosyltransferase 4)
- UGT1A3 (UDP glucuronosyltransferase family 1 member A3)
- ENTPD5 (ectonucleoside triphosphate diphosphohydrolase 5)
- PLOD3 (procollagen-lysine,2-oxoglutarate 5-dioxygenase 3)
- B3GNT2 (UDP-GlcNAc:betaGal beta-1,3-N-acetylglucosaminyltransferase 2)
- GALNT14 (polypeptide N-acetylgalactosaminyltransferase 14)
- UGT2B17 (UDP glucuronosyltransferase family 2 member B17)
- PFKM (phosphofructokinase, muscle)
- UCK2 (uridine-cytidine kinase 2)
- GALNT6 (polypeptide N-acetylgalactosaminyltransferase 6)
- GYS1 (glycogen synthase 1)
- UGT1A5 (UDP glucuronosyltransferase family 1 member A5)
- CMPK1 (cytidine/uridine monophosphate kinase 1)
- NME7 (NME/NM23 family member 7)
- MGAT4B (alpha-1,3-mannosyl-glycoprotein 4-beta-N-acetylglucosaminyltransferase B)
- UGT1A7 (UDP glucuronosyltransferase family 1 member A7)
- UGT3A1 (UDP glycosyltransferase family 3 member A1)
- GALNT17 (polypeptide N-acetylgalactosaminyltransferase 17)
- NME3 (NME/NM23 nucleoside diphosphate kinase 3)
- COLGALT1 (collagen beta(1-O)galactosyltransferase 1)
- POMGNT1 (protein O-linked mannose N-acetylglucosaminyltransferase 1 (beta 1,2-))
- HAS3 (hyaluronan synthase 3)
- UGT2B4 (UDP glucuronosyltransferase family 2 member B4)
- GCNT1 (glucosaminyl (N-acetyl) transferase 1)
- HAS2 (hyaluronan synthase 2)
- B3GAT1 (beta-1,3-glucuronyltransferase 1)
- B3GALT4 (beta-1,3-galactosyltransferase 4)
- B4GALT7 (beta-1,4-galactosyltransferase 7)
- MGAT4C (MGAT4 family member C)
- CANT1 (calcium activated nucleotidase 1)
- GALNT11 (polypeptide N-acetylgalactosaminyltransferase 11)
- B4GALT2 (beta-1,4-galactosyltransferase 2)
- GALNT5 (polypeptide N-acetylgalactosaminyltransferase 5)
- ENTPD6 (ectonucleoside triphosphate diphosphohydrolase 6)
- GYG2 (glycogenin 2)
- EXTL3 (exostosin like glycosyltransferase 3)
- UGT2B11 (UDP glucuronosyltransferase family 2 member B11)
- PIGP (phosphatidylinositol glycan anchor biosynthesis class P)
- UGT1A10 (UDP glucuronosyltransferase family 1 member A10)
- PFKP (phosphofructokinase, platelet)
- UGT1A4 (UDP glucuronosyltransferase family 1 member A4)
- UGT1A8 (UDP glucuronosyltransferase family 1 member A8)
- GXYLT2 (glucoside xylosyltransferase 2)
- OGT (O-linked N-acetylglucosamine (GlcNAc) transferase)
- GNE (glucosamine (UDP-N-acetyl)-2-epimerase/N-acetylmannosamine kinase)
- UCK1 (uridine-cytidine kinase 1)
- CHPF2 (chondroitin polymerizing factor 2)
- COLGALT2 (collagen beta(1-O)galactosyltransferase 2)
- XXYLT1 (xyloside xylosyltransferase 1)
- A4GALT (alpha 1,4-galactosyltransferase (P1PK blood group))
- RRM2 (ribonucleotide reductase regulatory subunit M2)
- EXT1 (exostosin glycosyltransferase 1)
- UGT1A6 (UDP glucuronosyltransferase family 1 member A6)
- B3GALNT1 (beta-1,3-N-acetylgalactosaminyltransferase 1 (Globoside blood group))
- PIGC (phosphatidylinositol glycan anchor biosynthesis class C)
- AK3 (adenylate kinase 3)
- UGT1A1 (UDP glucuronosyltransferase family 1 member A1)
- GCNT4 (glucosaminyl (N-acetyl) transferase 4)
- ALG13 (ALG13 UDP-N-acetylglucosaminyltransferase subunit)
- NME5 (NME/NM23 family member 5)
- GCNT2 (glucosaminyl (N-acetyl) transferase 2 (I blood group))
- MGAT3 (beta-1,4-mannosyl-glycoprotein 4-beta-N-acetylglucosaminyltransferase)
- MGAT4A (alpha-1,3-mannosyl-glycoprotein 4-beta-N-acetylglucosaminyltransferase A)
- NME1 (NME/NM23 nucleoside diphosphate kinase 1)
- ENTPD8 (ectonucleoside triphosphate diphosphohydrolase 8)
- GALNTL6 (polypeptide N-acetylgalactosaminyltransferase like 6)
- UGT8 (UDP glycosyltransferase 8)
- UCKL1 (uridine-cytidine kinase 1 like 1)
- RRM1 (ribonucleotide reductase catalytic subunit M1)
- B4GALNT4 (beta-1,4-N-acetyl-galactosaminyltransferase 4)
- ABO (ABO, alpha 1-3-N-acetylgalactosaminyltransferase and alpha 1-3-galactosyltransferase)
- NME2 (NME/NM23 nucleoside diphosphate kinase 2)
- LALBA (lactalbumin alpha)
- UGT2A3 (UDP glucuronosyltransferase family 2 member A3)
- GYS2 (glycogen synthase 2)
- CHPF (chondroitin polymerizing factor)
- PFKL (phosphofructokinase, liver type)
- ENTPD4 (ectonucleoside triphosphate diphosphohydrolase 4)
- GALNT9 (polypeptide N-acetylgalactosaminyltransferase 9)
- B4GALNT1 (beta-1,4-N-acetyl-galactosaminyltransferase 1)
- C1GALT1 (core 1 synthase, glycoprotein-N-acetylgalactosamine 3-beta-galactosyltransferase 1)
- GALNT16 (polypeptide N-acetylgalactosaminyltransferase 16)
- UGT2B15 (UDP glucuronosyltransferase family 2 member B15)
- UGT1A9 (UDP glucuronosyltransferase family 1 member A9)
- B4GALNT3 (beta-1,4-N-acetyl-galactosaminyltransferase 3)
- PIGQ (phosphatidylinositol glycan anchor biosynthesis class Q)
- ENTPD3 (ectonucleoside triphosphate diphosphohydrolase 3)
- CSGALNACT1 (chondroitin sulfate N-acetylgalactosaminyltransferase 1)
- UGT2B10 (UDP glucuronosyltransferase family 2 member B10)
- ENTPD1 (ectonucleoside triphosphate diphosphohydrolase 1)
- NME6 (NME/NM23 nucleoside diphosphate kinase 6)
- CSGALNACT2 (chondroitin sulfate N-acetylgalactosaminyltransferase 2)
- MGAT5B (alpha-1,6-mannosylglycoprotein 6-beta-N-acetylglucosaminyltransferase B)
- PIGH (phosphatidylinositol glycan anchor biosynthesis class H)
- B3GNT5 (UDP-GlcNAc:betaGal beta-1,3-N-acetylglucosaminyltransferase 5)
- GALNT13 (polypeptide N-acetylgalactosaminyltransferase 13)
- CHSY3 (chondroitin sulfate synthase 3)
- ALG5 (ALG5 dolichyl-phosphate beta-glucosyltransferase)
- GYG1 (glycogenin 1)
- CMPK2 (cytidine/uridine monophosphate kinase 2)
- GXYLT1 (glucoside xylosyltransferase 1)
- GALNT3 (polypeptide N-acetylgalactosaminyltransferase 3)
- EOGT (EGF domain specific O-linked N-acetylglucosamine transferase)
- POMGNT2 (protein O-linked mannose N-acetylglucosaminyltransferase 2 (beta 1,4-))
- PKM (pyruvate kinase M1/2)
- GALNT4 (polypeptide N-acetylgalactosaminyltransferase 4)
- MGAT5 (alpha-1,6-mannosylglycoprotein 6-beta-N-acetylglucosaminyltransferase)
- B3GALT6 (beta-1,3-galactosyltransferase 6)
- UGT3A2 (UDP glycosyltransferase family 3 member A2)
- GALNT18 (polypeptide N-acetylgalactosaminyltransferase 18)
- RRM2B (ribonucleotide reductase regulatory TP53 inducible subunit M2B)
- MGAT1 (alpha-1,3-mannosyl-glycoprotein 2-beta-N-acetylglucosaminyltransferase)
- UGT2B28 (UDP glucuronosyltransferase family 2 member B28)
- HAS1 (hyaluronan synthase 1)
- GALNT8 (polypeptide N-acetylgalactosaminyltransferase 8)
- B4GALT6 (beta-1,4-galactosyltransferase 6)
- MGAT2 (alpha-1,6-mannosyl-glycoprotein 2-beta-N-acetylglucosaminyltransferase)
- CHSY1 (chondroitin sulfate synthase 1)
- EXTL2 (exostosin like glycosyltransferase 2)
- GALNT10 (polypeptide N-acetylgalactosaminyltransferase 10)
- B4GALT3 (beta-1,4-galactosyltransferase 3)
- B3GAT3 (beta-1,3-glucuronyltransferase 3)
- GALNT12 (polypeptide N-acetylgalactosaminyltransferase 12)
- GALNT7 (polypeptide N-acetylgalactosaminyltransferase 7)
- GCNT3 (glucosaminyl (N-acetyl) transferase 3, mucin type)
- UGT2A1 (UDP glucuronosyltransferase family 2 member A1 complex locus)
- B3GNT1
- UGT2B7 (UDP glucuronosyltransferase family 2 member B7)
- GALNT1 (polypeptide N-acetylgalactosaminyltransferase 1)
- EXT2 (exostosin glycosyltransferase 2)
- PIGA (phosphatidylinositol glycan anchor biosynthesis class A)
- GALNT2 (polypeptide N-acetylgalactosaminyltransferase 2)
- UGCG (UDP-glucose ceramide glucosyltransferase)
- NME4 (NME/NM23 nucleoside diphosphate kinase 4)

Gene set: Uridine 5'-diphosphate
Link: http://www.hmdb.ca/metabolites/HMDB00295
